Gene set: TG(18:1(11Z)/18:1(11Z)/20:3(5Z,8Z,11Z))
Species: Homo sapiens
Database: Harmonizome dataset HMDB Metabolites of Enzymes
Link: http://www.hmdb.ca/metabolites/HMDB49264
Set type: metabolite
Association: protein-metabolite associations by manual literature curation
Measurement: association by literature curation

Genes (34):
- APOA1 (apolipoprotein A1)
- APOA4 (apolipoprotein A4)
- APOA5 (apolipoprotein A5)
- APOB (apolipoprotein B)
- APOC3 (apolipoprotein C3)
- APOE (apolipoprotein E)
- CD36 (CD36 molecule (CD36 blood group))
- CEL (carboxyl ester lipase)
- CES1 (carboxylesterase 1)
- CETP (cholesteryl ester transfer protein)
- CPT1A (carnitine palmitoyltransferase 1A)
- CPT1B (carnitine palmitoyltransferase 1B)
- CPT2 (carnitine palmitoyltransferase 2)
- DGAT1 (diacylglycerol O-acyltransferase 1)
- DGAT2 (diacylglycerol O-acyltransferase 2)
- LIPA (lipase A, lysosomal acid type)
- LIPC (lipase C, hepatic type)
- LIPE (lipase E, hormone sensitive type)
- LIPF (lipase F, gastric type)
- LIPG (lipase G, endothelial type)
- LPL (lipoprotein lipase)
- MGLL (monoglyceride lipase)
- MOGAT1 (monoacylglycerol O-acyltransferase 1)
- MOGAT2 (monoacylglycerol O-acyltransferase 2)
- MOGAT3 (monoacylglycerol O-acyltransferase 3)
- MTTP (microsomal triglyceride transfer protein)
- P4HB (prolyl 4-hydroxylase subunit beta)
- PLB1 (phospholipase B1)
- PNLIP (pancreatic lipase)
- PNLIPRP1 (pancreatic lipase related protein 1)
- PNLIPRP2 (pancreatic lipase related protein 2 (gene/pseudogene))
- PNPLA3 (patatin like domain 3, 1-acylglycerol-3-phosphate O-acyltransferase)
- PNPLA4 (patatin like domain 4, phospholipase and triacylglycerol lipase)
- SLC27A1 (solute carrier family 27 member 1)
